methyltransferase cap2 activity
Caenorhabditis elegans, Gene Ontology annotations

Catalysis of the reaction: a 5'-end (N(7)-methyl 5'-triphosphoguanosine)-(2'-O-methyl-ribonucleoside)-(ribonucleotide) in mRNA or snRNA + S-adenosyl-L-methionine = a 5'-end (N(7)-methyl 5'-triphosphoguanosine)-(2'-O-methyl-ribonucleoside)-(2'-O-methyl-ribonucleotide) in mRNA or snRNA + S-adenosyl-L-homocysteine + H+. This activity catalyzes the methylation of the ribose on the second transcribed nucleotide of mRNAs and snRNAs.

Identifier: GO:0120550
Synonyms: cap2-MTase activity
Parent terms: is a O-methyltransferase activity; is a RNA methyltransferase activity
Aspect: molecular function
Evidence codes: IEA electronic annotation

Genes annotated directly (1):
- cmtr-2 (Cap-specific mRNA (nucleoside-2'-O-)-methyltransferase 2): enables, IEA
